GO term: negative chemotaxis
Species: Sus scrofa
Database: Gene Ontology annotations
Description: The directed movement of a motile cell or organism towards a lower concentration of a chemical.
Identifier: GO:0050919
Synonyms: chemoaversion; chemorepulsion
Parent terms: is a chemotaxis
Child terms with annotated genes: chemorepulsion involved in postnatal olfactory bulb interneuron migration (2); chemorepulsion of axon (2)
Aspect: biological process
Evidence codes: IBA biological aspect of ancestor; IEA electronic annotation; ISS sequence or structural similarity

Genes annotated directly (3):
- RHOA (ras homolog family member A): involved in, ISS; IEA
- SLIT1 (slit guidance ligand 1): involved in, IBA; IEA
- SLIT3 (slit guidance ligand 3): involved in, IBA; IEA

Genes annotated directly: involved in, IEA (14):
EFNA5 ITGAV SEMA6A FLRT3 SEMA6B SEMA5B SEMA5A DPP4 NRG3 EPHA7 ITGB3 FLRT2 PLXNA4 SLIT2

Genes annotated directly: involved in, IBA (13):
- SEMA3A (semaphorin 3A)
- SEMA3B (semaphorin 3B)
- SEMA3C (semaphorin 3C)
- SEMA3D (semaphorin 3D)
- SEMA3E (semaphorin 3E)
- SEMA3F (semaphorin 3F)
- SEMA3G (semaphorin 3G)
- SEMA4A (semaphorin 4A)
- SEMA4B (semaphorin 4B)
- SEMA4C (semaphorin 4C)
- SEMA4D (semaphorin 4D)
- SEMA4G (semaphorin 4G)
- SEMA7A (semaphorin 7A)

Further genes annotated to more specific terms (3):
- WNT5A (Wnt family member 5A)
- NTN1 (netrin 1)
- ROBO1 (roundabout guidance receptor 1)
